Organism: Mus musculus
Source: MSigDB 2026.2.Mm, GO biological process

Members (48):
Ifitm3, Trim27, Trim13, Ifit1, Mon1b, Pfn1, Dhx9, Rsf1, Eif2ak4, Ccnt2, Trim14, Tarbp2, Atg12, Gtf2b, Mid2, Spcs1, Ssb, Eif3d, Eif3f, Atg5, Eif2d, Spcs3, Eif3l, Denr, Ptbp1,
Ifitm6, Trim32, Shfl, Map3k1, Sp100, Usf1, Mdfic, Mcts1, Csde1, Eif3b, Ccdc65, Trim21, Trim11, Trim62, Zfp36, Hexim1, Ifitm7, Eif3a, Csprs, Eif3g, Pcbp2, Larp7, Trim31

Set: GOBP_VIRAL_GENE_EXPRESSION
viral gene expression
Exact source: GO:0019080
